# postsynaptic specialization organization

Organism: Macaca mulatta
Source: Gene Ontology annotations
Aspect: biological process
Evidence codes: IBA biological aspect of ancestor; IEA electronic annotation

A process that results in the assembly, arrangement of constituent parts, or disassembly of a postsynaptic specialization, a structure that lies adjacent to the cytoplasmic face of the postsynaptic membrane.

Genes annotated directly (3):
- CNKSR2 (connector enhancer of kinase suppressor of Ras 2): involved in, IBA; IEA
- INSYN1 (inhibitory synaptic factor 1): involved in, IEA
- MYO9A (myosin IXA): involved in, IEA

Further genes annotated to more specific terms (24):
- NRXN3 (neurexin 3)
- SHANK3 (SH3 and multiple ankyrin repeat domains 3)
- NRXN2 (neurexin 2)
- LRRC4 (leucine rich repeat containing 4)
- TMEM108 (transmembrane protein 108)
- NLGN1 (neuroligin 1)
- CRK (CRK proto-oncogene, adaptor protein)
- TANC2 (tetratricopeptide repeat, ankyrin repeat and coiled-coil containing 2)
- RELN (reelin)
- DLG4 (discs large MAGUK scaffold protein 4)
- SYNGAP1 (synaptic Ras GTPase activating protein 1)
- NRXN1 (neurexin 1)
- C1QL3 (complement C1q like 3)
- ZDHHC12 (zinc finger DHHC-type palmitoyltransferase 12)
- DLG1 (discs large MAGUK scaffold protein 1)
- PRICKLE1 (prickle planar cell polarity protein 1)
- NLGN2 (neuroligin 2)
- CSMD2 (CUB and Sushi multiple domains 2)
- C1QL2 (complement C1q like 2)
- CNTNAP1 (contactin associated protein 1)
- CADM1 (cell adhesion molecule 1)
- DLG3 (discs large MAGUK scaffold protein 3)
- NTNG2 (netrin G2)
- DLG2 (discs large MAGUK scaffold protein 2)

Identifier: GO:0099084
Synonyms: post synaptic specialization organization; post-synaptic specialization organization; postsynaptic specialization organisation
Parent terms: is a organelle organization; part of postsynapse organization
Child terms with annotated genes: postsynaptic density organization (22); postsynaptic specialization assembly (13)
